microRNA set: inosine biosynthetic process (GO:0046103)
Species: Mus musculus
Database: miEAA, GO Annotations indirect mature

microRNAs (1):
mmu-miR-30a-5p
